male mating behavior (GO:0060179)
Caenorhabditis elegans, WormEnrichr library GO Biological Process GeneRIF Predicted zscore

Set type: genes predicted for the term from their co-expression with genes already linked to it

Genes (200):
tyra-3, cmk-1, arrd-17, amt-3, unc-80, abts-3, rgs-6, nca-2, nlp-55, snt-4, cho-1, clip-1, dop-5, F21D12.3, C03H5.6, fmil-1, tom-1, unc-103, pitp-1, dop-1, slo-2, unc-1, tba-5, F54G2.1, daf-37,
eat-4, nlp-14, kin-1, twk-43, ncx-4, W05H12.1, nlp-1, ida-1, tbc-16, cka-2, dgk-3, nep-21, gar-2, npr-2, qui-1, plc-1, unc-104, camt-1, F25E5.16, cah-6, ptl-1, unc-7, tbc-8, lron-14, cah-2,
clh-2, gpcp-1, nhr-1, unc-9, trp-2, mgl-3, unc-58, acy-2, acy-1, ZK265.7, C29H12.6, pghm-1, F10E7.9, pdf-1, C26D10.6, sue-1, pdfr-1, T28D6.5, cab-1, unc-79, lgc-39, H11E01.3, rab-3, frm-3, ckr-2,
rhgf-1, syd-1, F32B5.7, kcnl-1, mfsd-6, nep-11, H10E21.5, arcp-1, lgc-56, DH11.5, egl-2, gbb-1, ubc-17, flp-7, lad-2, dgk-5, unc-73, shl-1, srsy-2, unc-77, T28D6.4, madd-4, bug-1, unc-10, K02F2.5,
lim-9, che-12, F54C9.7, dgk-1, rbf-1, apt-9, Y54G2A.26, sol-1, nssp-70, unc-17, exp-2, dmsr-1, nep-26, lge-1, F20D6.8, ssr-2, cest-19, nlp-8, tpa-1, dmsr-8, unc-18, glc-3, T12A7.2, pdf-2, mec-1,
pll-1, F54E4.3, cdka-1, snt-1, sng-1, egl-21, rpy-1, marc-5, ceh-24, pde-4, slo-1, ZC581.9, ptp-3, nlp-18, unc-43, lgc-46, VM106R.1, H01G02.3, drn-1, unc-41, nssp-60, twk-17, inx-1, K05F1.6, sbt-1,
nlp-13, sipa-1, jip-1, unc-36, unc-14, lev-10, ccb-1, frpr-9, Y9C2UA.1, unc-13, F28E10.1, cpna-5, shw-1, glb-25, Y73F8A.5, ilcr-1, seb-3, cal-4, pde-1, unc-2, cha-1, F19C6.3, nrsn-1, npr-7, unc-25,
gbb-2, mpz-1, M03C11.1, kvs-3, glb-24, rimb-1, dop-2, gpa-7, tax-6, glr-5, prhg-1, flp-9, aex-3, flp-1, zig-5, trk-1, ckk-1, nrx-1, sad-1, frm-8, npr-3, olrn-1, tag-180, sul-2, jnk-1
